PMC10319845-mmc4.xlsx-231 EZH2 Pos siE Down up-EZH2 siE Down
Homo sapiens, Enrichr library Rummagene signatures

Study: PMC10319845
Set type: gene sets mined from supplementary tables of open-access papers
Resource: https://rummagene.com/

Labelled up (507):
AAGAB, ABLIM1, ACOXL, ACP1, ADAT2, ADCY3, ADGRV1, ADM, AGO3, AHCY, AIF1L, AKAP12, ALDH1A3, ALG3, AMD1, ANKRD10, ANKRD17, ANKRD27, ANKRD33B, AP5B1, ARFGAP1, ARHGAP29, ARHGEF16, ARHGEF28, ARIH2,
ARRDC3, ASNS, ATE1, ATF1, ATF4, ATXN7L1, BCAP29, BCL7A, BDNF, BEND3, BEX1, BEX2, BIN3, BIRC2, BLTP3A, BOD1, BOD1L2, BRD2, BRD7, CA2, CAMSAP3, CAMTA1, CBX2, CBX3, CCDC186,
CCN1, CCN2, CCND1, CCNE1, CD2AP, CD55, CD83, CDC37, CDCA7, CDH1, CDK4, CDK8, CDKN1A, CDS1, CENPA, CENPV, CHN1, CIZ1, CLASP2, CLCN7, CLDN1, CLSPN, CLTC, CNN2, COBLL1,
COX15, COX19, CPSF7, CPT1A, CR2, CREBZF, CREG1, CSE1L, CTNNA1, CUL4A, CXCL16, CYB5D1, CYP1A1, DAP3, DAZAP1, DCAF10, DDHD1, DDHD2, DDN, DDX1, DDX31, DEK, DENND4B, DHCR7, DMKN,
DNAJB2, DNAJC11, DNAJC9, DNER, DSEL, DSP, DUSP2, DUSP6, DYNLL2, E2F2, E2F6, E2F8, ECE2, EEF2, EGR1, EHD1, EIF1, EIF4EBP2, ELOC, ELOVL7, ELP2, EMD, EPAS1, EPCAM, EPOP,
EPPK1, ERN1, ESRP2, EXOSC8, EXPH5, F11R, FAM117A, FAM168B, FAM169A, FASTKD3, FBXO25, FHDC1, FHIP1A, FKBP9, FOXK2, FUT4, FZD5, GADD45B, GATAD2B, GDF15, GFER, GIGYF1, GINM1, GLCCI1, GLS2,
GMEB2, GON4L, GPR63, GRB7, GRK2, GRPEL1, GSE1, GSTP1, GTPBP3, H2AC4, H2AC7, H2AC8, H2BC13, H2BC5, H3C13, H3C14, H3C15, H4C1, H4C11, H4C12, H4C13, H4C14, H4C15, H4C16, H4C2,
H4C3, H4C4, H4C5, H4C6, H4C8, H4C9, HDAC3, HDAC9, HELZ, HES1, HHEX, HIRA, HMGB2, HNRNPA2B1, HNRNPD, HOOK1, HOXB9, HPSE, HS3ST3B1, ICAM1, ICOSLG, IDH3A, IFNLR1, IL11, IMPDH2,
INPP4B, INSR, INTS15, IP6K1, IPO4, IQANK1, IRF5, IRF6, ISOC1, JADE3, JPH1, KCNK1, KCTD1, KDM7A, KIAA0040, KIF18A, KIF23, KLF4, KLHL21, KMT5B, KRT7, LAMC2, LANCL2, LARP1B, LEF1,
LGALSL, LIMCH1, LIMK2, LIPG, LLGL2, LONP1, LOXL3, LPAR2, LPL, LRATD2, LRRC1, LRRC8B, LRRC8D, LSM11, LSM5, LSR, LYN, MACROH2A1, MAF1, MAFF, MAFG, MAP3K14, MAP7, MARVELD2, MBP,
MBTPS2, MCL1, MCM10, MCM4, MCM6, MCOLN2, MCOLN3, MCUR1, MED26, MED30, METAP1, METTL15, METTL15P1, MFN1, MITF, MLLT6, MOAP1, MOCOS, MON1B, MPHOSPH6, MPZL2, MRPL11, MRPL20, MRPL44, MRPS2,
MSL2, MTARC1, MTG2, MTHFD1L, MTRR, MTUS1, MTX3, MYH10, NAP1L1, NAXD, NFKB1, NFKB2, NFKBIE, NIBAN1, NKX3-1, NOP14, NOTCH2, NPLOC4, NRARP, NSMAF, NSMF, NT5C3A, NUAK1, NUAK2, NUDT3,
NUP210, OCRL, ODC1, OVOL2, P3H2, PABPC4, PACC1, PARD6B, PAXBP1, PAXIP1, PCID2, PDE10A, PDE8A, PDHX, PDIK1L, PDK3, PDRG1, PDS5A, PDXDC1, PDXDC2P, PDZD8, PELI2, PELP1, PERP, PFAS,
PFKFB2, PFKFB3, PHKA1, PIM3, PINX1, PIP4K2C, PKP4, PLA2G12A, PLD6, POLE, POLR1H, POLR2A, PPARD, PPFIA1, PPM1D, PPM1G, PPRC1, PPTC7, PRKAA2, PRKAR2A, PRKCZ, PRKDC, PRMT6, PRPS1, PSEN1,
PSMA7, PSMC1, PSMC3IP, PTAR1, PTHLH, PTPN11, PTPN3, PXMP2, RAB33B, RAB3IP, RAD54L2, RAE1, RANBP2, RAPGEF2, RAVER2, RBM28, RCC1, RCOR1, REPIN1, RFK, RGS16, RHEB, RHOV, RHPN1, RMND5B,
RND3, RNF114, RNF130, RPL15, RPL23A, RPSA, RPSA2, RRAD, RRP1B, RRS1, RTKN, SACK1B, SACK1H, SAP130, SAR1B, SCD, SCMH1, SCML2, SDC4, SEC11C, SEL1L3, SELENOT, SENP6, SERTAD4, SFMBT1,
SFPQ, SH3BGRL2, SIK1, SIMC1, SKA3, SLC12A2, SLC12A8, SLC19A2, SLC1A4, SLC22A5, SLC25A15, SLC25A25, SLC25A33, SLC27A2, SLC43A2, SLC46A1, SLC7A2, SLC7A6, SLIT2, SMURF1, SOWAHB, SP6, SPAG1, SPINT1, SRF,
SRSF6, SRXN1, SSU72, SSX2IP, STAG1, STIP1, STOX1, SUDS3, SURF6, SVIP, TASOR2, TBC1D24, TEAD4, TEX10, TFCP2L1, TGFA, TGIF2, THAP12, THBS1, THEM6, TIMCC, TLE1, TM9SF3, TMC5, TMED9,
TMEM25, TMEM38B, TMEM41A, TMEM45B, TMEM64, TNFRSF21, TNK1, TOLLIP, TP53BP2, TPD52L1, TRA2B, TRIM29, TRRAP, TSC22D2, TSFM, TSPAN12, TSPAN13, TTLL4, TXNDC16, TXNRD1, TYMS, UAP1L1, UBIAD1, UBQLN1, UCHL5,
UNC45A, UNKL, USP36, UST, VDAC3, VWA8, WDR4, WDR74, WDR76, WNT3, WWC1, XK, XRN2, YRDC, YTHDF1, YY1AP1, ZBED4, ZBTB14, ZBTB21, ZBTB39, ZBTB44, ZC3H12A, ZCCHC14, ZDHHC23, ZFYVE27,
ZKSCAN8, ZNF250, ZNF3, ZNF324, ZNF324B, ZNF664, ZNF777
